# tumor necrosis factor receptor superfamily binding

Organism: Homo sapiens
Source: miEAA, miRPathDB GO Molecular function mature

microRNAs (4):
- hsa-miR-146a-5p
- hsa-miR-34a-5p
- hsa-miR-361-3p
- hsa-miR-4291
